# Priapism MP:0003415

Organism: Mus musculus
Source: Enrichr library MGI Mammalian Phenotype Level 4 2024
Set type: genes associated with a phenotype
Resource: http://www.informatics.jax.org/

Genes (10):
Bmal1, Serpinc1, Otc, Atp7a, Ada, Sptbn4, Usp14, Stam, Hmga2, Ggt1
